Organism: Homo sapiens
Source: Probes & Drugs

Targets (10):
- AAK1 (AP2 associated kinase 1): inhibitor; biochemical pActivity 7.92; cellular pActivity 7.29
- BMP2K (BMP2 inducible kinase): biochemical pActivity 6.92
- CIT (citron rho-interacting serine/threonine kinase): biochemical pActivity 6.92
- CLK4 (CDC like kinase 4): biochemical pActivity 5.71
- GAK (cyclin G associated kinase): biochemical pActivity 5.97
- HASPIN (histone H3 associated protein kinase): biochemical pActivity 6.04
- MKNK1 (MAPK interacting serine/threonine kinase 1): biochemical pActivity 6.29
- MKNK2 (MAPK interacting serine/threonine kinase 2): biochemical pActivity 6.37
- PRKCQ (protein kinase C theta): biochemical pActivity 5.88
- PRKX (protein kinase cAMP-dependent X-linked catalytic subunit): biochemical pActivity 6.49

Compound: BMS-911172
